microRNA set: Type I hemidesmosome assembly
Species: Homo sapiens
Database: miEAA, miRPathDB Reactome mature

microRNAs (4):
- hsa-miR-127-5p
- hsa-miR-29a-3p
- hsa-miR-29b-3p
- hsa-miR-29c-3p
